NUDT8
Homo sapiens, miEAA, miRTarBase mature

microRNAs (25):
hsa-let-7e-5p hsa-miR-142-3p hsa-miR-1827 hsa-miR-1910-3p hsa-miR-197-5p hsa-miR-2467-3p hsa-miR-3132 hsa-miR-3529-5p hsa-miR-3612 hsa-miR-379-5p hsa-miR-4514 hsa-miR-4524b-3p hsa-miR-4692 hsa-miR-4695-5p hsa-miR-4722-5p hsa-miR-650 hsa-miR-6511a-5p hsa-miR-6511b-5p hsa-miR-6755-5p hsa-miR-6758-5p hsa-miR-6808-5p hsa-miR-6811-5p hsa-miR-6856-5p hsa-miR-6893-5p hsa-miR-940
